# Regulation of innate immune responses to cytosolic DNA

Organism: Homo sapiens
Source: Harmonizome dataset Reactome Pathways
Set type: pathway
Association: protein-pathway associations from curated pathways
Measurement: association by literature curation

Genes (15):
DDX41, DTX4, IRF3, NLRP4, RPS27A, STING1, TBK1, TREX1, TRIM21, TRIM32, TRIM56, UBA52, UBB, UBC, ZBP1

Link: http://www.reactome.org/PathwayBrowser/#/R-HSA-3134975
